PMC1924866__F5
Homo sapiens, Harmonizome dataset PFOCR Pathway Figure Associations 2023

Striped view of multiple time-point comparisons (Pathway Figure Optical Character Recognition, )

Study: PMC1924866
Link: https://pfocr.wikipathways.org/figures/PMC1924866__F5.html
Set type: pathway

Genes (30):
PTGIS, ANXA3, EDN1, PTGDS, EDNRB, HPGD, ANXA4, ANXA6, TNF, PTGER4, HSD11B1, PTGDR, MET, PTGER1, TBXAS1, ANXA8, PTGS1, TNFRSF1A, PTGFR, EDNRA, PTGER3, PTGER2, HSD11B2, ANXA2, CYP11A1,
PLA2G4A, ANXA1, PTGS2, PTGIR, ANXA5
